# PMC7940623-41467 2021 21725 MOESM11 ESM.xlsx-Extended Data Table 9 regulons-DRGX Extended DRGX

Organism: Homo sapiens
Source: Enrichr library Rummagene transcription factors
Set type: gene sets mined from supplementary tables of open-access papers
Resource: https://rummagene.com/

Genes (15):
ARID5A, ATXN7L1, BLOC1S6, DOCK9, DRGX, ERICH3, GNB3, GRB14, L3MBTL3, NIPBL, PGAP2, POC5, SESN3, THSD7A, VWA5A

Study: PMC7940623
